# bacterial sepsis

Organism: Xenopus tropicalis
Source: Alliance of Genome Resources disease annotations
Evidence codes: IEA electronic annotation

A bacterial infectious disease has material basis in Bacteria.

Associated genes (3):
- bpil (bactericidal permeability increasing protein like): marker via orthology, IEA based on LBP (Hsa) | implicated via orthology, IEA based on Lbp (Rno)
- bpi (bactericidal permeability increasing protein (provisional)): implicated via orthology, IEA based on Lbp (Rno)
- bpi5 (bactericidal permeability increasing protein 5): implicated via orthology, IEA based on Lbp (Rno)

Identifier: DOID:0040085
Parent terms: is a bacterial infectious disease; is a Sepsis
